Organism: Homo sapiens
Source: DisGeNET, all sources
Class: Congenital Abnormality

Score 0.1 to 0.3 (2):
- ABCA4 (ATP binding cassette subfamily A member 4)
- EYS (EGF-like photoreceptor maintenance factor)

Score below 0.1, mostly text-mined (80):
RHO, CRB1, FAM161A, TULP1, PDE6B, RLBP1, PCARE, USH2A, CNGA1, MFRP, ALDH7A1, CNGB1, NRL, PDE6A, RPE65, LRAT, MERTK, CDHR1, CERKL, BBS1, ERG, IDH3A, MAK, RBP3, NR2E3,
POMGNT1, SLC7A14, ZNF408, REEP6, CRB2, BBS2, CFAP410, CRX, GRB10, IDH3B, MDH1, NEUROD1, PDC, PDE6C, PRPH, RCVRN, ROM1, RP1, RPGR, RP22, RPE, SP4, ELOVL4, TUB, CLRN1,
TAAR5, ABCG2, USH1C, RIMS1, CLCC1, ABHD12, PHGDH, LGSN, RP29, TENT5A, WDR19, MPP4, ELOVL5, AGBL5, SMAP1, NMNAT1, DHDDS, HKDC1, ADGRV1, RAX2, RP1L1, C1QTNF5, WDR17, ZNF513, POC5,
RDH12, SAMD11, LCA5, SAMD7, PRCD

Disease: Autosomal recessive retinitis pigmentosa
UMLS: C0339526
